# Multiple synostoses syndrome

Organism: Homo sapiens
Source: Orphanet rare diseases and associated genes

Multiple synostoses syndrome (MSS) is a rare developmental bone disorder characterized by proximal symphalangism of the fingers and/or toes often associated with fusion of carpal and tarsal, humeroradial, and cervical spine joints.

Associated genes (4):
- NOG (noggin): disease-causing germline mutation(s), PMID:20503332 PMID:25241334
- GDF6 (growth differentiation factor 6): disease-causing germline mutation(s), PMID:29130651
- FGF9 (fibroblast growth factor 9): disease-causing germline mutation(s), PMID:19589401
- GDF5 (growth differentiation factor 5): disease-causing germline mutation(s) (gain of function), PMID:16532400

Identifier: ORPHA:3237
Parent terms: is a Syndrome with synostosis or other joint formation defect; is a Rare syndromic genetic deafness
